cellular response to angiotensin (GO:1904385)
Rattus norvegicus, miEAA, GO Annotations indirect mature

microRNAs (11):
- rno-miR-18a-5p
- rno-miR-351-3p
- rno-let-7a-5p
- rno-miR-9a-5p
- rno-miR-29a-3p
- rno-miR-21-5p
- rno-miR-146a-5p
- rno-miR-30a-5p
- rno-miR-378a-3p
- rno-miR-139-5p
- rno-miR-320-3p
